# Adenoma GSE4183

Organism: Homo sapiens
Source: Enrichr library Disease Signatures from GEO down 2014
Set type: genes differentially expressed in disease samples or models against controls
Resource: http://www.ncbi.nlm.nih.gov/geo/

Genes (300):
FEZ2 HS6ST3 PPP2R3C ZAR1 DYNC1H1 RPL6 PDE8A LOC286052 EIF4E2 RNF216 FOXN3 YY1 ATP5MJ STX10 ZFAND2B RING1 SDHD CAMK2B SEC11A SEC61A2 SAMD10 GPR63 NDUFB3 TRUB2 AARS2
ALDOA DNAAF6 UBXN2B ZXDC ETV3 AURKAIP1 WASF2 SIAH2 RPL35 MAP3K2 CCNK SAYSD1 TXNL4A C2orf68 METRNL ZSCAN22 PHTF2 GBE1 ZC3H7B RXRB MAST2 RNF138 DESI2 B4GALT5 TRIM61
IFNGR2 KIF22 SLU7 ATP5MG TTLL9 PLAC9 ATP5MK SIK2 DND1 FLVCR1-DT BRI3 SPRY1 NDUFA6 SENP6 RIC8A PPFIA1 PPP2R2D SNX3 FLJ46875 KRT10 CHPT1 MARCHF6 ABHD18 RECQL5 CLK3
VMA12 C2orf72 CGRRF1 ACAA1 ZBTB49 NDUFB9 SPAG9 MAPK9 COMMD7 TPI1 RBM27 SSTR2 SH2B1 CDC73 SERF1B COX6C INPPL1 COX17 FAM20B RAB14 KCNE2 WWC1 TRIM11 LRRN2 ZNF652
KATNB1 NAP1L4 MBD6 SLC25A3 PTP4A2 ANXA11 E2F4 GNG5 LGMN SLC25A12 ATE1 RNF10 TMEM161B LOC729810 OSTM1 TUBGCP5 DRC3 LEMD2 MYL6 CIAO2A LZTS1 IGHMBP2 SECISBP2 KLHL36 ZYG11B
CWC25 OR2H1 ZNF322 RAB7A AUP1 FBXO9 TRIM41 PAPOLG TENT4B GTF2A2 ZNF365 RAB28 TOLLIP MON1B C1orf52 PEX16 MED31 B4GALT1 TMEM184C ATP5PF BABAM1 PRDX6 RBM23 EOLA1 WDR82
DCLRE1A FBRS GABARAPL2 TRIM39 ERICH1 SMC5 NUFIP2 JMJD8 ARK2C PPP6C BIN3 TAOK1 ARID4B PDXDC1 DNAJC25 RASA2 USP19 ZNF678 RNF40 KGD4 HYPK HCG18 LSM11 DNAJC16 BRF2
RNF139 DPM2 YWHAH KIR2DL1 OTUD7B TBC1D25 STRN4 DNPEP CDC14B EIF1 NDUFB8 AK2 ELOVL1 TCEANC ZDHHC5 CROCC HAGHL CCDC15 SLC20A2 POLR2H UBE2A ZFYVE28 PANX2 SCARNA17 BCAT2
DET1 FTL KIAA0894 FBXO3 KLHL28 MGAT4B ATP5MC3 RASSF3 GTF2B ITPRIPL2 GPATCH3 AP3S1 CRADD SUPV3L1 MRI1 NDUFA11 MICAL2 DHX16 XTBD1 TDG S100A10 OSBPL11 PANK2 TMEM170A SNX17
DMAC2L RALA SEC24B-AS1 SELENOW PTAR1 PLEKHA3 ARL2BP LUC7L3 UBE2E3 WSB2 CEBPA-DT USP33 NKIRAS2 CNBP DCTN3 MOSMO GYPB TYSND1 POLE FGFR1OP2 NLGN2 MLX BCL7B AKAP8 RICTOR
GMFB UBXN2A SYNGAP1 VTI1B SENP5 BAHCC1 NUDT7 PCNX2 SIRT6 MTMR4 TAF1B MED17 SYNE3 XRCC2 JKAMP EPCIP SNX9 PPP2R2B LPCAT3 PIGC WDR1 UNK FKBP1A PER1 USP15
ABHD12 NREP UBE2D2 CCDC77 EEF2K ZNF14 TMEM129 EGLN1 RBM4B C22orf39 SLC22A24 RSPH3 MFSD11 FAM117B ESS2 FBXL18 VAPA CHRNA9 INPP5A WBP4 MOCS1 LRRC8D ALG10 AKIRIN1 CCDC32

Study: GSE4183
